# rhabdomyolysis

Organism: Homo sapiens
Source: Harmonizome dataset HPO Gene-Disease Associations
Set type: phenotype
Association: gene-phenotype associations by mapping disease genes to disease phenotypes
Measurement: association by data aggregation

Necrosis or disintegration of skeletal muscle often followed by myoglobinuria. (Experimental Factor Ontology, EFO_0003867)

Genes (17):
SLC25A20, BCS1L, CPT2, TSFM, HADHB, ISCU, PGK1, ACADVL, LDHA, LPIN1, PYGM, AMPD1, CTDP1, HADHA, PGM1, RYR1, PGAM2

Link: http://compbio.charite.de/hpoweb/showterm?id=HP:0003201
